# endosomal transport

Organism: Schizosaccharomyces pombe
Source: Gene Ontology annotations
Aspect: biological process
Evidence codes: IBA biological aspect of ancestor; IEA electronic annotation; ISO sequence orthology

The directed movement of substances mediated by an endosome, a membrane-bounded organelle that carries materials enclosed in the lumen or located in the endosomal membrane.

Genes annotated directly (2):
- ypt3 (Rab11 family GTPase Ypt3): involved in, IEA
- emp70 (EMP70 family endosomal transport protein Emp70): involved in, ISO

Genes annotated directly: involved in, IBA (7):
ede1 end3 pan1 ucp8 vps16 vps4 ypt5

Further genes annotated to more specific terms (67):
- apl2 (AP-1 adaptor complex beta subunit Apl2)
- apl4 (AP-1 complex subunit gamma)
- apm1 (AP-1 complex subunit mu)
- atg20 (sorting nexin Atg20)
- atg24 (autophagy associated protein Atg24)
- atg2402 (autophagy associated protein)
- bro1 (vacuolar protein-sorting protein)
- cdc42 (Rho family GTPase Cdc42)
- chc1 (clathrin heavy chain Chc1)
- cnt6 (centaurin ADOP ribosylation factor GTPase-activating protein)
- did2 (ESCRT III complex subunit Did2)
- did4 (ESCRT-III subunit protein DID4)
- dnf1 (P-type ATPase)
- dop1 (family protein DOPEY)
- dot2 (ESCRT-II subunit protein Dot2)
- ear1 (SPRY domain membrane protein, specificity factor required for ubiquitination Ear1)
- ent3 (ENTH/VHS domain-containing protein Ent3)
- gga21 (adaptin family protein)
- hse1 (ESCRT-0 subunit protein HSE1)
- ist1 (MVB sorting pathway protein)
- mvp1 (sorting nexin Mvp1)
- pep12 (SNARE Pep12)
- pof6 (exocyst complex subunit Exo5-like, F-box protein Pof6)
- rav1 (RAVE complex subunit Rav1)
- rgp1 (protein sat1)
- ric1 (Rab-specific(Ryh1/Ypt6) Ric1-Rgp1 guanyl-nucleotide exchange factor subunit Ric1/Sat4)
- ryh1 (Rab family GTPase Ryh1)
- sec74 (guanyl-nucleotide exchange factor Sec74)
- sip1 (Pof6-interacting protein Sip1 AP-1 accessory protein)
- snx3 (sorting nexin Snx3)
- snx41 (sorting nexin Snx41)
- SPOM_SPAC1F5.03C (FAD-dependent oxidoreductase)
- SPOM_SPAC23D3.13C (guanyl-nucleotide exchange factor)
- SPOM_SPAC26H5.07C (seven transmembrane receptor protein)
- SPOM_SPBC18A7.02C (seven transmembrane receptor-like protein)
- SPOM_SPBC887.12 (P-type ATPase)
- sst2 (AMSH-like ubiquitin-specific protease)
- sst4 (ESCRT 0 complex subunit sst4)
- sst6 (ESCRT I complex subunit Vps23)
- tca17 (TRAPP complex subunit 2-like protein)
- tda3 (FAD-dependent amino acid oxidase)
- tre1 (Transferrin receptor-like protease Tre1)
- trs120 (TRAPP complex subunit Trs120)
- trs130 (TRAPP complex subunit Trs130)
- trs20 (TRAPP complex subunit Trs20)
- vas2 (AP-1 complex subunit sigma)
- vps17 (retromer complex subunit Vps17)
- vps20 (ESCRT-III subunit protein VPS20)
- vps24 (ESCRT-III subunit protein VPS24)
- vps25 (ESCRT-II subunit protein VPS25)
- vps26 (retromer complex arrestin related endocytic adaptor ubunit Vps26)
- vps28 (ESCRT-I subunit protein VPS28)
- vps29 (retromer complex subunit Vps29)
- vps32 (ESCRT-III subunit protein Vps32)
- vps35 (retromer complex subunit Vps35)
- vps36 (ESCRT-II subunit protein VPS36)
- vps45 (vacuolar sorting protein Vps45)
- vps5 (retromer complex subunit Vps5)
- vps51 (GARP complex subunit Vps51)
- vps52 (GARP complex subunit Vps52)
- vps53 (GARP complex subunit Vps53)
- vps54 (GARP complex subunit Vps54)
- vps55 (protein Vps55)
- vps60 (sorting protein Vps60)
- vps68 (sorting protein Vps68)
- vta1 (Vts1 family protein)
- vti1 (SNARE protein Vti1)

Identifier: GO:0016197
Synonyms: endosome localisation
Parent terms: is a vesicle-mediated transport; is a intracellular transport
Child terms with annotated genes: endocytic recycling (20); endosome transport via multivesicular body sorting pathway (21); retrograde transport, endosome to Golgi (39); vesicle-mediated transport between endosomal compartments (2)
